cysteine synthase activity
Candida dubliniensis CD36, Gene Ontology annotations

Catalysis of the reaction: O3-acetyl-L-serine + hydrogen sulfide = L-cysteine + acetate.

Identifier: GO:0004124
Synonyms: cysteine synthase activity, acting on O-acetyl-L-serine
Parent terms: is a transferase activity, transferring alkyl or aryl (other than methyl) groups
Aspect: molecular function
Evidence codes: IEA electronic annotation

Genes annotated directly (1):
- CD36_73880 (uncharacterized protein): enables, IEA
